Carbonic anhydrase IV (CA-IV)
Therapeutic Target Database, successful target

Gene: CA4
Synonyms: Carbonic anhydrase 4; Carbonate dehydratase IV; CAIV
Class: Alpha-carbonic anhydrase
EC number: EC 4.2.1.1
Function: May stimulate the sodium/bicarbonate transporter activity of SLC4A4 that acts in pH homeostasis. It is essential for acid overload removal from the retina and retina epithelium, and acid release in the choriocapillaris in the choroid. Reversible hydration of carbon dioxide.

Drugs by highest clinical status
Approved: Brinzolamide (modulator); Sulfamylon (inhibitor); Salicyclic acid (inhibitor)
Phase 3: PARABEN (inhibitor); Curcumin (inhibitor)
Phase 2/3: PHENOL (inhibitor)
Phase 2: Coumate (inhibitor)
Phase 1/2: Sodium pyruvate (inhibitor)
Phase 1: SULFAMIDE (inhibitor)
Patented: FERULIC ACID (inhibitor)
Terminated: SPERMINE (inhibitor)
Investigative: Trisodium phosphate (inhibitor); [Fe(CN)6]4- (inhibitor); Malonate sodium (inhibitor); N-(5-Sulfamoyl-[1,3,4]thiadiazol-2-yl)-benzamide (inhibitor); SODIUM CITRATE (inhibitor); 2-Propyl-pentanoic acid 4-sulfamoyl-benzyl ester (inhibitor); Sodium phenylarsonate (inhibitor); Aminocarbonyl dihydrogen phosphate (inhibitor); Sodium sulfamate (inhibitor); SODIUM PHOSPHATE, DIBASIC, ANHYDROUS (inhibitor); SYL-040003; 2-Propyl-pentanoic acid 4-sulfamoyl-benzylamide (inhibitor); Phenyl-phosphonic acid (inhibitor); [Cu(CN)2]- (inhibitor); Phenylarsonic acid (inhibitor); Carbamoyl phosphate disodium (inhibitor); N-1,3,4-thiadiazol-2-ylsulfamide (inhibitor); N-hydroxysulfonamides (inhibitor); Sodium trithiocarbonate (inhibitor); N-[5-(methylthio)-1,3,4-thiadiazol-2-yl]sulfamide (inhibitor); N-(5-phenyl-1,3,4-thiadiazol-2-yl)sulfamide (inhibitor); CATECHOL (inhibitor); 1-(3,4-dichlorophenyl)-3-hydroxyurea (inhibitor); N-[5-(ethylthio)-1,3,4-thiadiazol-2-yl]sulfamide (inhibitor); N-(phosphonacetyl)-L-aspartate (inhibitor); N-(5-ethyl-1,3,4-thiadiazol-2-yl)sulfamide (inhibitor); Trecadrine (inhibitor); N-(5-tert-butyl-1,3,4-thiadiazol-2-yl)sulfamide (inhibitor); 7-(benzyloxy)-2H-chromen-2-one (inhibitor); SULFAMATE (inhibitor); Ethyl 7-methoxy-2-oxo-2H-chromene-3-carboxylate (inhibitor); Phenyl Boronic acid (inhibitor); 2-oxo-2H-chromene-3-carboxylic acid (inhibitor); 3-Amino-benzenesulfonamide (inhibitor); N1-(naphthalen-1-yl)ethane-1,2-diamine (inhibitor); 4-(2-AMINOETHYL)BENZENESULFONAMIDE (inhibitor); Hexane-1,6-diamine (inhibitor); 6-methyl-2-oxo-2H-chromene-3-carboxylic acid (inhibitor); 6-(hydroxymethyl)-2H-chromen-2-one (inhibitor); HERNIARIN (inhibitor); Decane-1,10-diyl disulfamate (inhibitor); 4-Amino-3-iodo-benzenesulfonamide (inhibitor); Pentane-1,5-diamine (inhibitor); COUMARIN (inhibitor); 4-Amino-3-fluoro-benzenesulfonamide (inhibitor); Octyl sulfamate (inhibitor); Decyl sulfamate (inhibitor); P-Coumaric Acid (inhibitor); Octane-1,8-diyl disulfamate (inhibitor); BENZOLAMIDE (inhibitor); 2,4-Disulfamyltrifluoromethylaniline (inhibitor); 6-(aminomethyl)-2H-chromen-2-one (inhibitor); 4-Hydrazino-benzenesulfonamide (inhibitor); 4-Amino-3-bromo-benzenesulfonamide (inhibitor); Syringic Acid (inhibitor); CL-5343 (inhibitor); 4-Amino-3-chloro-benzenesulfonamide (inhibitor); CATECHIN (inhibitor); GALLICACID (inhibitor); ELLAGIC ACID (inhibitor)
